Cell type: Biliary cell, Liver
Species: Mus musculus
Database: CellMarker 2.0
Papers: Single-Cell Analysis of the Liver Epithelium Reveals Dynamic Heterogeneity and an Essential Role for YAP in Homeostasis and Regeneration. Cell stem cell 2019 (PMID 31080134)
Tissue: Liver
Condition: normal

Marker genes (1):
- Spp1 (secreted phosphoprotein 1): experiment (PMID 31080134)
